GO term: negative regulation of proteolysis
Species: Aspergillus nidulans FGSC A4
Database: Gene Ontology annotations
Description: Any process that stops, prevents, or reduces the frequency, rate or extent of the hydrolysis of a peptide bond or bonds within a protein.
Identifier: GO:0045861
Synonyms: down regulation of proteolysis; down-regulation of proteolysis; downregulation of proteolysis; negative regulation of peptidolysis
Parent terms: is a regulation of proteolysis; is a negative regulation of protein metabolic process
Regulates: negatively regulates proteolysis
Aspect: biological process
Evidence codes: IEA electronic annotation

Genes annotated directly (1):
- phb1 (prohibitin subunit PHB1): involved in, IEA
